Organism: Homo sapiens
Source: Enrichr library PFOCR Pathways 2023
Set type: genes read from a pathway figure of a published paper
Resource: https://pfocr.wikipathways.org/

Genes (54):
APC ARF1 ATM ATR BUB1 BUB3 CCNA1 CCNA2 CCNB1 CCNB1-PS CCNB2 CCND2 CCNE2 CCNH CDC45 CDC6 E2F1 E2F2 E2F3 E2F5 E2F6 EP300 ESPL1 GSK3B HDAC1
HDAC2 HDAC3 HDAC7 MCM10 MCM2 MCM3 MCM4 MCM6 MCM7 MCM9 MDM2 ORC2 ORC6 PCNA PLK1 PRKDC PTTG1 PTTG2 RBL1 SKP2 SMAD3 SMAD4 SMC1A UBE2F YWHAB
YWHAE YWHAG YWHAH YWHAZ

Gene set: PMC6070710 F10
Study: PMC6070710
